Organism: Canis lupus familiaris
Source: Gene Ontology annotations
Aspect: biological process
Evidence codes: IEA electronic annotation

Genes annotated directly (1):
- VGF (VGF nerve growth factor inducible): involved in, IEA

Further genes annotated to more specific terms (85):
OAS1 HNF1A BGLAP RRAGA IGF1R PCK2 SOX4 CRTC2 PRKACA PCK1 GPER1 FBN3 NR1H4 MUSTN1 NR1D1 SESN3 G6PC1 PIK3R2 NGFR A0A8I3MKX3 HKDC1 USF2 APPL2 FBN2 GCK
PYGL CRY2 MCU PTPRN KCNB1 USF1 A0A8I3NNM4 ATF2 CYP7A1 CARTPT RAB11FIP2 ADRA2A SLC12A7 FBN1 HK2 STK11 PDK4 PDK2 GCKR INSR PRKAA2 HNF4A TCF7L2 IL6 FFAR2
MTNR1B ASPSCR1 CRY1 INS HK3 LRRC8D HK1 CYBRD1 TRPV4 CCN4 RFX6 HCRTR2 FOXK1 ALOX5 LEPR GCG RPTOR LRRC8A UCP2 CYB561D2 A0A8I3NW76 ERN1 KLF7 PRKAA1 FOXK2
HECTD4 G6PC2 OGT CMKLR2 AGER MLXIPL BACE2 ADIPOR2 HIF1A MIR320

GO term: carbohydrate homeostasis
A homeostatic process involved in the maintenance of an internal steady state of a carbohydrate within an organism or cell.
Identifier: GO:0033500
Parent terms: is a chemical homeostasis
Child terms with annotated genes: glucose homeostasis (83); ascorbate homeostasis (2)
